microRNA set: ANK2
Species: Homo sapiens
Database: miEAA, NPInter mature

microRNAs (130):
- hsa-miR-103a-2-5p
- hsa-miR-106a-3p
- hsa-miR-106b-3p
- hsa-miR-1178-3p
- hsa-miR-1184
- hsa-miR-1257
- hsa-miR-1266-5p
- hsa-miR-1275
- hsa-miR-1279
- hsa-miR-1301-3p
- hsa-miR-1303
- hsa-miR-1304-5p
- hsa-miR-130b-3p
- hsa-miR-133a-3p
- hsa-miR-133b
- hsa-miR-136-3p
- hsa-miR-140-3p
- hsa-miR-142-3p
- hsa-miR-146a-3p
- hsa-miR-146b-3p
- hsa-miR-147a
- hsa-miR-150-3p
- hsa-miR-15a-3p
- hsa-miR-15b-3p
- hsa-miR-17-3p
- hsa-miR-181c-3p
- hsa-miR-182-3p
- hsa-miR-183-3p
- hsa-miR-186-3p
- hsa-miR-187-3p
- hsa-miR-18a-3p
- hsa-miR-1914-3p
- hsa-miR-193b-3p
- hsa-miR-197-3p
- hsa-miR-200b-3p
- hsa-miR-205-3p
- hsa-miR-2052
- hsa-miR-20a-3p
- hsa-miR-20b-3p
- hsa-miR-223-3p
- hsa-miR-25-3p
- hsa-miR-27b-3p
- hsa-miR-28-3p
- hsa-miR-29b-2-5p
- hsa-miR-302a-3p
- hsa-miR-302b-3p
- hsa-miR-302c-3p
- hsa-miR-302d-3p
- hsa-miR-302e
- hsa-miR-3065-3p
- hsa-miR-3139
- hsa-miR-3142
- hsa-miR-3143
- hsa-miR-3149
- hsa-miR-3152-3p
- hsa-miR-3157-5p
- hsa-miR-3182
- hsa-miR-3183
- hsa-miR-3186-3p
- hsa-miR-3188
- hsa-miR-32-3p
- hsa-miR-335-3p
- hsa-miR-34a-3p
- hsa-miR-363-3p
- hsa-miR-365a-3p
- hsa-miR-367-3p
- hsa-miR-369-3p
- hsa-miR-372-3p
- hsa-miR-373-3p
- hsa-miR-374c-5p
- hsa-miR-412-3p
- hsa-miR-4255
- hsa-miR-4261
- hsa-miR-4263
- hsa-miR-4290
- hsa-miR-448
- hsa-miR-452-3p
- hsa-miR-466
- hsa-miR-493-3p
- hsa-miR-495-3p
- hsa-miR-510-5p
- hsa-miR-518d-3p
- hsa-miR-518e-3p
- hsa-miR-518f-3p
- hsa-miR-519a-3p
- hsa-miR-519b-3p
- hsa-miR-519c-3p
- hsa-miR-519d-3p
- hsa-miR-520a-3p
- hsa-miR-520b-3p
- hsa-miR-520c-3p
- hsa-miR-520d-3p
- hsa-miR-520e-3p
- hsa-miR-520f-3p
- hsa-miR-522-3p
- hsa-miR-523-3p
- hsa-miR-526a-5p
- hsa-miR-526b-3p
- hsa-miR-545-3p
- hsa-miR-548a-3p
- hsa-miR-548e-3p
- hsa-miR-548f-3p
- hsa-miR-548g-3p
- hsa-miR-548l
- hsa-miR-548p
- hsa-miR-548t-5p
- hsa-miR-551b-3p
- hsa-miR-558
- hsa-miR-561-3p
- hsa-miR-573
- hsa-miR-583
- hsa-miR-587
- hsa-miR-590-3p
- hsa-miR-601
- hsa-miR-616-3p
- hsa-miR-621
- hsa-miR-625-3p
- hsa-miR-643
- hsa-miR-646
- hsa-miR-647
- hsa-miR-655-3p
- hsa-miR-708-3p
- hsa-miR-764
- hsa-miR-874-3p
- hsa-miR-875-3p
- hsa-miR-877-3p
- hsa-miR-885-3p
- hsa-miR-9-3p
- hsa-miR-93-3p
- hsa-miR-936
